microRNA set: Thyroid Gland
Species: Homo sapiens
Database: miEAA, miRWalk Organs mature

microRNAs (15):
hsa-miR-192-5p, hsa-miR-27a-3p, hsa-miR-26a-5p, hsa-miR-138-5p, hsa-miR-146b-5p, hsa-let-7f-5p, hsa-miR-222-3p, hsa-miR-206, hsa-miR-320a-3p, hsa-miR-346, hsa-miR-204-5p, hsa-miR-125b-5p, hsa-miR-197-3p, hsa-miR-221-3p, hsa-miR-146a-5p
